Organism: Homo sapiens
Source: Enrichr library Rummagene signatures
Set type: gene sets mined from supplementary tables of open-access papers
Resource: https://rummagene.com/

Labelled down (23):
WASF3 PHACTR2 NAV3 BTBD8 NTRK1 SOWAHC HTR3A PLXNC1 BAALC ACYP2 HMBOX1 RPH3A ZNF365 SV2C GABARAPL1 AKAP7 HRK CDH10 GABARAPL3 AK5 CSRNP3 DDAH1 GABRB1

Gene set: PMC3766266-1476-4598-12-70-S2.xlsx-DePreterMcArdleWilzén 12 Down-GeneID
Study: PMC3766266
